# Liver Dysfunction

Organism: Homo sapiens
Source: DisGeNET, all sources
Class: Finding

Score 0.3 or more (72):
ACTA2, AFP, AHR, ALAD, ALOX5AP, ALPL, ATP7B, BCL2L1, CCK, CD3D, CD86, CD79B, CCR1, LTB4R, COL3A1, CSF3, CYP1A2, NQO1, ENO3, GABRR2, GGT1, GRK5, GPT, HK3, HMOX1,
HSPA1A, IL1RAP, IL9R, IL11, INS, ITGB6, JUP, MMP9, MTHFR, NFKB1, NOS2, NPC1, SERPINE1, ABCB4, SERPINA1, RAC1, RNASE6, SORT1, SC5D, SCO1, CCL2, SRSF5, ST8SIA1, SOD1, SULT1E1,
TGM1, TIMP3, TM4SF4, TNF, TXN, TYROBP, IL1R2, SOCS1, NRP1, SOCS3, CYP7B1, NR1H4, DDAH1, AMACR, TKFC, LAT, HPGDS, TREM1, ASAH2, CRISPLD2, GNG8, CCR2

Score 0.1 to 0.3 (1):
HLA-DOA

UMLS: C0086565
